ZRANB2 (Homo sapiens): relations recorded in curated interaction databases

ZRANB2 interacts with ACE2 (BioGRID) [PMID 36057605]; ACIN1 (BioGRID) [PMID 24981860]; ACTB (BioGRID) [PMID 35831314]; ACTC1 (BioGRID) [PMID 30890647]; ACTL6A (IntAct/BioGRID) [PMID 26186194, 28514442]; AGRN (BioGRID) [PMID 29872149]; AHCYL1 (BioGRID) [PMID 22939629]; AKAP17A (IntAct/HPRD) [PMID 16982639]; AKR7L (BioGRID) [PMID 33961781]; ARK2N (BioGRID) [PMID 22863883]; ARL4D (BioGRID) [PMID 35844135]; ARL6IP4 (IntAct/BioGRID) [PMID 26186194, 28514442]; ARRB1 (IntAct/BioGRID) [PMID 17353931, 17620599]; ARRB2 (IntAct/BioGRID) [PMID 17620599]; ATG16L1 (BioGRID) [PMID 30196744]; ATP6V1F (BioGRID) [PMID 22939629]; BAP1 (BioGRID) [PMID 35446349]; BCCIP (BioGRID) [PMID 35831314]; BIRC3 (BioGRID) [PMID 30948266]; BRD4 (BioGRID) [PMID 31239290]; BRD7 (BioGRID) [PMID 30940648]; BTRC (BioGRID) [PMID 36199071]; CAMKV (IntAct/BioGRID) [PMID 32707033]; CBX3 (BioGRID) [PMID 34079125]; CCDC86 (BioGRID) [PMID 35831314].
ZRANB2 interacts with CDC37 (BioGRID) [PMID 35831314]; CDK1 (BioGRID) [PMID 22863883]; CDK11B (BioGRID) [PMID 35831314]; CFAP20 (BioGRID) [PMID 24981860]; COIL (BioGRID) [PMID 34079125]; CORO1B (BioGRID) [PMID 22863883]; CSNK1G2 (IntAct/BioGRID) [PMID 32707033]; CSNK2A1 (IntAct/BioGRID) [PMID 22113938]; CTCF (IntAct/BioGRID) [PMID 24981860]; CUL3 (IntAct/BioGRID) [PMID 21145461, 35563538]; CUL7 (BioGRID) [PMID 31343991]; DCAF1 (HPRD) [PMID 18332868]; DDR1 (IntAct) [PMID 22057045]; DDRGK1 (BioGRID) [PMID 32807901]; DDX23 (BioGRID) [PMID 34079125]; DDX41 (IntAct) [PMID 25920683]; DHX8 (BioGRID) [PMID 34079125]; DNAJC25 (BioGRID) [PMID 33957083]; DOT1L (BioGRID) [PMID 35850772]; DYNC2I1 (IntAct/BioGRID) [PMID 27173435]; DYRK2 (IntAct/BioGRID) [PMID 32707033]; EFTUD2 (BioGRID) [PMID 28515276]; EGLN3 (BioGRID) [PMID 26972000]; EMD (BioGRID) [PMID 17620012]; EP300 (HPRD) [PMID 11448987].
ZRANB2 interacts with EPB41L2 (IntAct/BioGRID) [PMID 28514442, 33961781]; EPB41L3 (IntAct/BioGRID) [PMID 24366813]; EPHX1 (BioGRID) [PMID 35831314]; ESR1 (IntAct/BioGRID) [PMID 31527615]; EWSR1 (BioGRID) [PMID 24999758]; EZH2 (BioGRID) [PMID 27634302]; FBXL7 (BioGRID) [PMID 24035498]; FZR1 (BioGRID) [PMID 33306668]; G3BP1 (BioGRID) [PMID 35831314]; GTF2E2 (IntAct/BioGRID) [PMID 28514442]; H2BC10 (BioGRID) [PMID 34079125]; H2BC4 (BioGRID) [PMID 34079125]; H2BC6 (BioGRID) [PMID 34079125]; H2BC7 (BioGRID) [PMID 34079125]; H2BC8 (BioGRID) [PMID 34079125]; H3C1 (IntAct/BioGRID) [PMID 29568061]; H3C10 (IntAct/BioGRID) [PMID 29568061]; H3C11 (IntAct/BioGRID) [PMID 29568061]; H3C12 (IntAct/BioGRID) [PMID 29568061]; H3C2 (IntAct/BioGRID) [PMID 29568061]; H3C3 (IntAct/BioGRID) [PMID 29568061]; H3C4 (IntAct/BioGRID) [PMID 29568061]; H3C6 (IntAct/BioGRID) [PMID 29568061]; H3C7 (IntAct/BioGRID) [PMID 29568061]; H3C8 (IntAct/BioGRID) [PMID 29568061].
ZRANB2 interacts with HADHA (HPRD) [PMID 18332868]; HAPSTR1 (BioGRID) [PMID 35776542]; HDGF (BioGRID) [PMID 21907836]; HDGFL2 (BioGRID) [PMID 35831314]; HIF1AN (IntAct/BioGRID) [PMID 26972000]; HMGB1 (IntAct/BioGRID) [PMID 29721183]; HNF4A (BIND) [PMID 14988562]; HNRNPK (BioGRID) [PMID 35831314]; HSPA1A (BioGRID) [PMID 32687490]; HSPA1B (BioGRID) [PMID 32687490]; HSPA1L (HPRD) [PMID 18332868]; HSPA5 (HPRD) [PMID 18332868]; HSPA7 (BioGRID) [PMID 32687490]; HSPA8 (HPRD) [PMID 18332868]; KIF20A (IntAct/BioGRID) [PMID 21988832]; KIF23 (BioGRID) [PMID 31586073]; KPNA5 (BioGRID) [PMID 26186194]; LARP7 (BioGRID) [PMID 29845934]; LMNA (IntAct/BioGRID) [PMID 29568061, 32344865]; LMNB1 (BioGRID) [PMID 35831314]; LRRK2 (IntAct/BioGRID) [PMID 23075850, 29513927]; LSM2 (BioGRID) [PMID 35831314]; LUC7L (IntAct/BioGRID) [PMID 26186194, 28514442, 33961781]; LUC7L2 (IntAct/BioGRID) [PMID 24981860, 26186194, 28514442, 33961781]; LUC7L3 (BioGRID) [PMID 26186194].
ZRANB2 interacts with MAGEB2 (BioGRID) [PMID 33961781]; MAP4K4 (BioGRID) [PMID 32640226]; MAPT (IntAct) [PMID 26269332, 35063084]; METTL3 (IntAct/BioGRID) [PMID 29507755]; MINK1 (BioGRID) [PMID 32640226]; MYC (BioGRID) [PMID 35013218, 36424410]; MYCN (BioGRID) [PMID 35013218]; NF2 (IntAct/HPRD) [PMID 18332868, 28514442]; NFKBIL1 (IntAct/BioGRID) [PMID 26186194, 28514442, 33961781]; NFX1 (BioGRID) [PMID 31059266]; NINL (BioGRID) [PMID 26485645]; NUBP2 (BioGRID) [PMID 22939629]; OBSL1 (BioGRID) [PMID 31343991]; OGT (BioGRID) [PMID 32994395]; OSBP (BioGRID) [PMID 22863883]; PAF1 (BioGRID) [PMID 35831314]; PARP1 (BioGRID) [PMID 34079125]; PARVA (BioGRID) [PMID 22863883]; PCMT1 (BioGRID) [PMID 22939629]; PIP4K2A (IntAct/BioGRID) [PMID 26186194, 28514442, 33961781]; PIP4K2B (IntAct/BioGRID) [PMID 26186194, 28514442, 33961781]; PIP4K2C (IntAct/BioGRID) [PMID 26186194, 28514442, 33961781]; PLCD3 (BioGRID) [PMID 33961781]; PLD1 (IntAct/BioGRID) [PMID 26186194, 28514442, 33961781]; PLEKHA4 (BioGRID) [PMID 31091453].
ZRANB2 interacts with PMAIP1 (BioGRID) [PMID 32913203]; POLR1G (BioGRID) [PMID 34079125]; PRKN (BioGRID) [PMID 35256949]; PRP4K (BioGRID) [PMID 26186194, 33961781]; PSMA1 (BioGRID) [PMID 22939629]; PTCH1 (BioGRID) [PMID 26885983]; PTPN6 (BioGRID) [PMID 28675297]; RAD18 (BioGRID) [PMID 31076518]; RC3H1 (BioGRID) [PMID 26170170]; RIOK2 (BioGRID) [PMID 35831314]; RNF113A (BioGRID) [PMID 35819319]; RNF185 (BioGRID) [PMID 32738194]; RPL15 (BioGRID) [PMID 33961781]; RPL26L1 (IntAct/BioGRID) [PMID 26186194, 28514442, 33961781]; RPL31 (BioGRID) [PMID 34079125]; RPL5 (BioGRID) [PMID 35831314]; RPS27A (BioGRID) [PMID 22939629]; RSBN1 (IntAct/BioGRID) [PMID 26186194, 28514442, 33961781]; RSBN1L (IntAct/BioGRID) [PMID 26186194, 28514442, 33961781]; RTF1 (BioGRID) [PMID 35831314]; SAP130 (BioGRID) [PMID 35831314]; SEC61B (HPRD) [PMID 18332868]; SERF2 (BioGRID) [PMID 33961781]; SERPINB5 (IntAct/BioGRID) [PMID 26186194, 28514442]; SMN1 (HPRD) [PMID 11448987].
ZRANB2 interacts with SMN2 (HPRD) [PMID 11448987]; SMURF1 (BioGRID) [PMID 23184937]; SNIP1 (BioGRID) [PMID 30404004]; SNRNP70 (BioGRID/HPRD) [PMID 11448987, 29802200]; SNRPD1 (BioGRID) [PMID 35831314]; SREK1 (IntAct/BioGRID/HPRD) [PMID 14559993, 26186194, 28514442, 33961781]; SRPK1 (IntAct/BioGRID) [PMID 23602568]; SRPK2 (IntAct/BioGRID) [PMID 23602568]; SRRM2 (BioGRID) [PMID 24981860]; SRSF1 (IntAct) [PMID 19116412]; SRSF11 (BioGRID) [PMID 26186194, 33961781]; SRSF2 (HPRD) [PMID 11448987]; SRSF7 (BioGRID) [PMID 22939629]; SRXN1 (BioGRID) [PMID 22939629]; SSB (BioGRID) [PMID 35831314]; STAM (BioGRID) [PMID 22939629]; SULT1A1 (BioGRID) [PMID 22939629]; SWAP70 (BioGRID) [PMID 22863883]; SYNCRIP (IntAct/BioGRID) [PMID 28514442]; TAF1 (BIND) [PMID 12808131]; TBC1D17 (BioGRID) [PMID 22863883]; TERF2IP (BioGRID) [PMID 34079125]; TFDP1 (IntAct/BioGRID) [PMID 27705803]; TIGD6 (IntAct/BioGRID) [PMID 26496610]; TIPARP (BioGRID) [PMID 35439318].
ZRANB2 interacts with TOP1 (IntAct/BioGRID) [PMID 26186194, 28514442]; TRA2B (BioGRID) [PMID 11448987]; TRIM67 (BioGRID) [PMID 36215168]; TTC1 (BioGRID) [PMID 22939629]; TTC9C (BioGRID) [PMID 22939629]; TTLL12 (BioGRID) [PMID 22939629]; TXN (IntAct) [PMID 34237247]; TYMS (BioGRID) [PMID 22939629]; U2AF1 (BioGRID/HPRD) [PMID 11448987]; U2AF2 (IntAct/BioGRID) [PMID 28514442, 33961781]; UBA52 (BioGRID) [PMID 22939629]; UBB (BioGRID) [PMID 22939629]; UBC (BioGRID) [PMID 22939629]; UBE2B (BioGRID) [PMID 22939629]; UBE2C (BioGRID) [PMID 22939629]; UBE2M (BioGRID) [PMID 28581483]; UBE2V2 (BioGRID) [PMID 22939629]; UBE4B (BioGRID) [PMID 22939629]; UBL7 (BioGRID) [PMID 22939629]; UBQLN1 (BioGRID) [PMID 22939629]; UBQLN2 (BioGRID) [PMID 22939629]; UBXN7 (BioGRID) [PMID 22939629]; UCHL3 (BioGRID) [PMID 22939629]; UNK (BioGRID) [PMID 22939629]; USP34 (BioGRID) [PMID 22939629].
ZRANB2 interacts with USP39 (IntAct/BioGRID) [PMID 19615732]; VANGL1 (BioGRID) [PMID 26186194, 33961781]; XRCC6 (BioGRID) [PMID 30585729]; YWHAB (BioGRID) [PMID 35831314]; YWHAE (BioGRID) [PMID 35831314]; YY1 (HPRD) [PMID 11448987]; ZC3H18 (BioGRID) [PMID 29298432]; ZFP36L2 (BioGRID) [PMID 29449217]; ZMYM4 (IntAct/BioGRID) [PMID 27705803]; ZNF330 (BioGRID) [PMID 34079125]; ZNF644 (BioGRID) [PMID 22939629]; ZNRD2 (BioGRID) [PMID 22939629]; ZRANB1 (BioGRID) [PMID 35944360].
ZRANB2 is in a complex with ACTB (CORUM) [PMID 17620012]; BANF1 (CORUM) [PMID 17620012]; BCCIP (CORUM) [PMID 17620012]; CDC37 (CORUM) [PMID 17620012]; EMD (CORUM) [PMID 17620012]; G3BP1 (CORUM) [PMID 17620012]; HNRNPK (CORUM) [PMID 17620012]; LMNB1 (CORUM) [PMID 17620012]; LSM2 (CORUM) [PMID 17620012]; LSM8 (CORUM) [PMID 17620012]; SAP130 (CORUM) [PMID 17620012]; SNRPD1 (CORUM) [PMID 17620012]; SSB (CORUM) [PMID 17620012]; YWHAB (CORUM) [PMID 17620012]; YWHAE (CORUM) [PMID 17620012].